# regulation of protein homodimerization activity

Organism: Homo sapiens
Source: Harmonizome dataset GO Biological Process Annotations
Set type: biological process
Association: gene-biological process associations from curated gene annotations
Measurement: association by literature curation

Any process that modulates the frequency, rate or extent of protein homodimerization, interacting selectively with an identical protein to form a homodimer. (Gene Ontology, GO_0043496)

Genes (17):
AIDA, BAK1, BAX, BCL2, CRBN, HSPA5, ISL1, ITGA4, MEF2C, NRG1, PARK7, PCBD1, SPAG9, TICAM1, TIRAP, TRAF2, TRAF4

Link: http://amigo.geneontology.org/amigo/term/GO:0043496
